Organism: Drosophila melanogaster
Source: FlyBase phenotype annotations (phenotypic class, or the anatomical structure affected)

Genes whose perturbation gives this phenotype (25):
- Nrg (Neuroglian): Nrg<l4> PMID:16554482
- neur (neuralized): neur<1> PMID:28305935
- Lac (Lachesin): Lac<unspecified> PMID:16682215
- spi (spitz): spi<1> (embryonic stage) PMID:12967983
- Dr (Drop): Dr<4-4> (embryonic stage) PMID:28716930
- dap (dacapo): dap<4> PMID:15829522
- fzr (fizzy-related): fzr<19C6> PMID:20890296; fzr<8F3> PMID:20890296; fzr<20E1> PMID:20890296; 1 more
- foi (fear-of-intimacy): foi<B1-089> PMID:15464587
- NetB (Netrin-B): NetB<Δ> (embryonic stage) PMID:20223758
- N (Notch): N<l1N-ts1> (heat sensitive) PMID:17157832; N<B-8X> PMID:17157832
- bib (big brain): bib<1> PMID:1295737
- how (held out wings): how<e44> PMID:17178401
- Rac2 (Rac2): Rac2<Δ> PMID:12642488
- TBPH (TAR DNA-binding protein-43 homolog): TBPH<Δ23> PMID:26276811
- GlcAT-P (Glucuronyltransferase P): GlcAT-P<brv1> (larval stage) PMID:22132223
- unc-5 (unc-5): unc-5<8> (embryonic stage) PMID:20223758
- gcm: gcm<1> PMID:11277403
- sim (single-minded): sim<2> (embryonic stage 16) PMID:17457927; sim<2> (embryonic stage 14) PMID:17457927; sim<2> (embryonic stage) PMID:20223758
- crn (crooked neck): crn<15H6> PMID:17178401
- repo (reversed polarity): repo<64> PMID:19635453
- Rho1 (Rho1): Rho1<E3.10> PMID:12642488; Rho1<k02107b> PMID:12642488
- salm (spalt major): salm<3> (embryonic stage) PMID:18077143
- numb (numb): numb<1> PMID:17157832; numb<985> PMID:17157832
- Rac1 (Rac1): Rac1<J11> PMID:12642488
- pros (prospero): pros<17> PMID:28305935

Further genes annotated to more specific terms (279):
2.14.98, 2.15.43a, 2.15.50, Acn, ACOX1, ade4, ago, alm, alph, amb, amos, aos, arm, arr, Atg16, Atg5, Atg8a, B-H1, B52, bdl, bgm, bo, br, brb, bre,
bul, bur, bw, C20, C30, C42, ca, car, Cbl, cd, Cdc42, CG32795, Chc, ches, chianti, cin, cl, cln, cm, cn, cnk, cno, cop, corallium, crb,
crm, ct, CycE, Cyt-c-d, Dark, dch, dcm, Dcp-1, DCTN1-p150, Debcl, Delta, Diap1, Diap2, dke, Doa, dor, dpp, dre, Dref, Dronc, dsh, Dsor1, dusky-body, dwg, E(rst)B203,
E(rst)B50, E(rst)B94, E(rst)D19, E(rst)D61, E(rst)H74, E(rst)K166, E(sina)4, E(w[a])705, E(w[a])706, E(w[a])709, E(w[a])736, E(w[a])757, E(w[a])761, E(w[a])818, E(w[a])829, E(z), ec, ecp, eff, Egfr::tor, esg, ex, fnc, ft, fw,
g, Gart, gfr, gig, gl, Gli, hep, Hn, hpo, Hsp83, ifa, je, jew, kar, Kr-h1, l(2)M10, lace, lad, Lam, Low, lt, lz, M(3)69E, Mad, mal,
mam, man, Me, mel, mk, Mocs1, Mod(rst)E188, Mod(rst)K35, morgue, mot-28, mot-32l, mot-36e, Mow, msk, mtd, Mudd, mudl, mw, mxc, mys, Myt1, nej, Nhe2, nmo, nofI,
nofK, nofL, Nos, Notum, nrs, ochre, opb, or, p, p120ctn, Paics, Parp1, Pcf11, Pen, pers, Pfas, phyl, pie, pn, pnt, pr, prn, Psc, Pten, Pu,
pug, pur, put, pyd, Rab11, Rab32, Rap1, RapGAP1, ras, Ras85D, RasGAP1, rb, Rbf, rdb, re-o, red, rg, rgt, RhoGAP71E, rl, Rm62, rno, ro, Roa, rr,
rs, rst, ru, Rubicon, rud, ry, S16.6, S53.1, S6kII, sav, sch, Scm, scrt, sdk, se, Ser, sev::tor, sf, shg, shi, sht, sicily, Sin3A, sina, sl,
sma, smaller-eye, Snap29, Sod1, soft-brown, som, Sos, spin, srd, st, sty, Su(rst)B188, Su(rst)B52, Su(rst)C134, Su(rst)C94, Su(rst)E290, Su(Tpl), Su(var)2-1, Su(var)2-S29, su(w[a]), Su(z)2, Su(z)4, Su(z)6, sv, swy,
Tace, Tbc1d22, te, tgo, thl, tkv, tny, trh, ttk, Ufo, v, Vang, vao, Vav, VhaAC39-1, vid, Vps16A, vtd, w, W143, W145, W184, W220, w::Dmau\w, wg,
Wow, wts, y, z

Phenotype: PNS glial cell
Glial cell that is part of the peripheral nervous system.
Identifier: FBbt:00001320
Synonyms: peripheral glial cell
Parent terms: is a glial cell; part of peripheral nervous system
Child terms with annotated genes: exit glial cell (7); wrapping glial cell (7); PNS subperineurial glial cell (1); adult PNS glial cell (280); larval PNS glial cell (4)
